Relations of Homo sapiens SHROOM1 in MSigDB transcription factor motif sets, through Pathway Commons

SHROOM1 has its expression controlled by ELF2; ETS2; FOXF2; FOXO4; JUN; PAX4.